Organism: Homo sapiens
Source: CellMarker 2.0
Tissue: Rectum
Condition: normal

Marker genes (2):
- IL32 (interleukin 32): experiment (PMID 33359089)
- IL2RA (interleukin 2 receptor subunit alpha): experiment (PMID 33359089)

Cell type: Regulatory T(Treg) cell, Rectum
Cell Ontology: CL:0000815
Papers: Single-Cell Transcriptional Survey of Ileal-Anal Pouch Immune Cells From Ulcerative Colitis Patients. Gastroenterology 2020 (PMID 33359089)
